Organism: Homo sapiens
Source: LncTarD

Positively regulated targets (1):
- HYOU1 (hypoxia up-regulated 1): Triple-negative breast cancer, interact with protein, cancer progression(+); PMID 33422616

Regulator (lncRNA or gene): HYOU1-AS (HYOU1 antisense RNA 1)
